Organism: Homo sapiens
Source: Gene Ontology annotations
Aspect: cellular component
Evidence codes: IBA biological aspect of ancestor

Genes annotated directly (1):
- COTL1 (coactosin like F-actin binding protein 1): is active in, IBA

Further genes annotated to more specific terms (170):
ABI1, ABITRAM, ABL1, ADCY10, ADGRL1, ALS2, AMFR, ANG, APBB1, APBB2, APP, ARHGAP4, ARPC3, ATCAY, AUTS2, BASP1, BOC, C9orf72, CALM3, CBARP, CBL, CCDC120, CD2AP, CDK5, CDK5R1,
CDK5R2, CDKL5, CFL1, CIB1, CLASP2, CNR1, COBL, COPA, COPG2, CPEB4, CRMP1, CRTAC1, CSNK1E, CTSZ, CTTN, CXADR, CYTH2, DBN1, DCTN2, DISC1, DNM2, DOCK7, DPYSL3, DSCAM, DTNBP1,
DVL1, ELAVL4, ENO2, EPHA4, EPS8, ERC2, EXOC3, EXOC4, EXOC6, EXOC7, EXOC8, FEZ1, FGF13, FKBP15, FKBP4, FLNA, FLRT3, FMR1, FRMD7, FSCN1, FSCN3, GAP43, GDPD5, GIT1, GPM6A,
GPRIN1, GRM6, GSK3B, HAP1, HSP90AA1, HSP90AB1, IGF2BP1, IGHMBP2, INPP5J, ITGA4, KATNB1, KIF20B, KIF21A, KIF21B, KIF5C, KLC1, L1CAM, LAMP5, LMTK2, LRIG2, LRRK2, LRRTM1, MAP1B, MAP2, MAP3K12,
MAPK8IP1, MAPK8IP3, MAPT, MYH10, MYH14, MYO5A, MYO9A, NDRG2, NECTIN1, NEFL, NGEF, NGFR, NRSN1, NRXN1, OLFM1, OTX2, PAFAH1B1, PALLD, PCDHGB1, PI4K2A, PINK1, PPFIA1, PPP1R9B, PREX1, PSEN1,
PTBP2, PTCH1, PTK2B, PTPRO, PTPRS, RAC3, RASGRF1, RTN4R, RUFY3, SCN11A, SETX, SHANK2, SHTN1, SIGMAR1, SIRT2, SLC2A13, SNAP25, SNCA, SSH1, STMN2, STMN3, STMN4, STX3, SYAP1, TAOK2,
TBC1D24, TENM2, THY1, TIAM2, TOR1A, TRAK1, TRAK2, TRPC5, TRPV2, TRPV4, TSHZ3, TUBB3, TWF2, UNC5C, USP9X, WDR47, WHRN, ZFYVE27, ZNF804A, ZPR1

GO term: site of polarized growth
Any part of a cell where non-isotropic growth takes place.
Identifier: GO:0030427
Parent terms: is a cellular anatomical structure
Child terms with annotated genes: growth cone (168); growing cell tip (2)
